Organism: Candida tropicalis MYA-3404
Source: Gene Ontology annotations
Aspect: biological process
Evidence codes: IEA electronic annotation

Genes annotated directly (2):
- PIKA (1-phosphatidylinositol 4-kinase): acts upstream of or within, IEA
- SEC18 (AAA family ATPase): acts upstream of or within, IEA

GO term: Golgi to plasma membrane protein transport
The directed movement of proteins from the Golgi to the plasma membrane in transport vesicles that move from the trans-Golgi network to the plasma membrane. Golgi to plasma membrane transport precedes exocytosis.
Identifier: GO:0043001
Parent terms: is a Golgi to plasma membrane transport; is a protein transport; is a establishment of protein localization to plasma membrane; is a protein localization to plasma membrane
